Organism: Homo sapiens
Source: Harmonizome

## S6K1 signalling
Genes: EEF2K, EIF4B, EIF4G1, RPS6, RPS6KB1

## FMO oxidises nucleophiles
Genes: FMO1, FMO2, FMO3

## Regulation of PAK-2p34 activity by PS-GAP/RHG10
Genes: ARHGAP10, PAK2

## Interactions of Tat with host cellular proteins
Genes: CCNT1, CDK9, TAT

## Transmission across Electrical Synapses
Genes: GJA10, GJC1, GJD2, PANX1, PANX2

## The proton buffering model
Genes: UCP1, UCP2, UCP3

## Pyrophosphate hydrolysis
Genes: PPA1, PPA2

## p75NTR negatively regulates cell cycle via SC1
Genes: HDAC1, HDAC2, HDAC3, NGF, NGFR, PRDM4

## Metabolism of serotonin
Genes: ALDH2, MAOA

## RSK activation
Genes: MAPK1, PDPK1, RPS6KA1, RPS6KA2, RPS6KA3, RPS6KA6

## Stimulation of the cell death response by PAK-2p34
Genes: CASP3, PAK2

## NFG and proNGF binds to p75NTR
Genes: NGF, NGFR, SORCS3

## Phosphorylation of Emi1
Genes: CCNB1, CDC20, CDK1, FBXO5, FZR1, PLK1

## Vitamins B6 activation to pyridoxal phosphate
Genes: AOX1, PDXK, PNPO

## Mitotic Metaphase/Anaphase Transition
The cell cycle process in which a cell progresses from metaphase to anaphase during mitosis, triggered by the activation of the anaphase promoting complex by Cdc20/Sleepy homolog which results in the degradation of Securin. (Gene Ontology, GO_0007091)
Genes: FBXO5, PLK1

## Cleavage of the damaged pyrimidine
Genes: CCNO, MBD4, NTHL1, SMUG1, TDG, UNG

## COX reactions
Genes: PTGS1

## Mitochondrial ABC transporters
Genes: ABCB10, ABCB6, ABCB7, ABCB8

## Degradation of GABA
Genes: ABAT, ALDH5A1

## Cam-PDE 1 activation
Genes: CALM1, PDE1A, PDE1B, PDE1C

## Activation of BIM and translocation to mitochondria
Genes: BCL2L11, DYNLL1, MAPK8

## Signalling to ERK5
Genes: MAP2K5, MAPK7

## Abacavir metabolism
Genes: MAPDA, ADH1A, GUK1, NT5C2, PCK1

## ABH2 mediated Reversal of Alkylation Damage
Genes: ALKBH2

## t(4;14) translocations of FGFR3
Genes: FGFR3

## Amplification of signal from the kinetochores
Genes: MAD1L1, MAD2L1

## Hydroxycarboxylic acid-binding receptors
Genes: HCAR1, HCAR2, HCAR3

## G2 Phase
The cell cycle 'gap' phase which is the interval between the completion of DNA synthesis and the beginning of DNA segregation (usually by mitosis or meiosis). (Gene Ontology, GO_0051319)
Genes: CCNA1, CCNA2, CDK2, E2F1, E2F3

## Beta oxidation of hexanoyl-CoA to butanoyl-CoA
Genes: ACADS, ECHS1, HADH, HADHA, HADHB

## NOSIP mediated eNOS trafficking
Genes: NOS3, NOSIP


Collection: Reactome Pathways 2014
